GO term: peptidyl-proline 4-dioxygenase activity
Species: Xenopus tropicalis
Database: Gene Ontology annotations
Description: Catalysis of the reaction: peptidyl L-proline + 2-oxoglutarate + O2 = peptidyl trans-4-hydroxy-L-proline + succinate + CO2.
Identifier: GO:0031545
Parent terms: is a peptidyl-proline dioxygenase activity
Child terms with annotated genes: procollagen-proline 4-dioxygenase activity (4); hypoxia-inducible factor-proline dioxygenase activity (4)
Aspect: molecular function
Evidence codes: IBA biological aspect of ancestor

Genes annotated directly (3):
- egln2 (egl-9 family hypoxia-inducible factor 2): enables, IBA
- egln3 (egl-9 family hypoxia-inducible factor 3): enables, IBA
- egln1 (egl-9 family hypoxia-inducible factor 1): enables, IBA

Further genes annotated to more specific terms (5):
LOC100492280, p4ha1, p4ha2, p4ha3, p4htm
